Precocious Puberty
Homo sapiens, Harmonizome dataset DisGeNET Gene-Disease Associations

The onset of secondary sexual characteristics before a normal age. Although it is difficult to define normal age ranges because of the marked variation with which puberty begins in normal children, precocious puberty can be defined as the onset of puberty before the age of 8 years in girls or 9 years in boys. (Human Phenotype Ontology, HP_0000826)

Link: https://www.disgenet.org/browser/0/1/0/C0034013
Set type: disease
Association: gene-disease associations curated from genetic association studies
Measurement: genetic association by data aggregation from genome-wide association and other genetic association studies

Genes (136):
ACACA AGPAT2 ALMS1 AMH APC2 APOA1 APOB AR ARX BAZ1B BEST1 BMS1 BRD2 BSCL2 C1QL1 CASK CAV1 CAVIN1 CCL18 CD44 CDKL5 CHDH CLIP2 CNTNAP2 COASY
COL1A1 CPLX1 CREBRF CRH CRP CTBP1 CUL9 CYP11B1 CYP19A1 CYP21A2 CYP3A4 DDX3X DEAF1 DHCR7 DLK1 DMD ELN ESR1 ESR2 ESRRG FGFRL1 FLI1 FLII FMR1 FOS
FSHR GH1 GLI3 GNAO1 GNAS GNRH1 GTF2I GTF2IRD1 H6PD IDH1 IDH2 IFNG IGF1 IGFALS INSR IQSEC2 KCNA1 KCNT1 KDM6A KISS1 KISS1R KLHL27 KMT2B KMT2D LEP
LETM1 LHB LHCGR LIMK1 LIN28A LIN28B LMNA MAGEL2 MC2R MKRN3 MRAP NEUROD2 NNT NPY NR0B1 NR3C1 NR4A2 NRXN1 NSD1 NSD2 PAPPA2 PCNT PHB2 PIGP PIGQ
PLAGL1 PNKP POMC POU1F1 PPARG PROKR2 PTEN PTGS2 PTH1R QPCT RAB23 RAI1 RAP1A RAP1B REN RETN RFC2 SCN2A SETD2 SIK1 SLC25A22 SLC35A2 SMAD4 SMARCA2 STAR
STXBP1 TAC3 TBL2 TGFA TRIM8 TRPC6 TSC1 TSC2 TSHR TXNRD2 ZBTB7A
